# OPIOID

Organism: Homo sapiens
Source: DGIdb

Targets (9):
- CCKBR (cholecystokinin B receptor): NCI
- DLG4 (discs large MAGUK scaffold protein 4): NCI
- FCGR3A (Fc gamma receptor IIIa): NCI
- GRM1 (glutamate metabotropic receptor 1): NCI
- ITGAL (integrin subunit alpha L): NCI
- ITGB2 (integrin subunit beta 2): NCI
- KRT10 (keratin 10): NCI
- LTA4H (leukotriene A4 hydrolase): NCI
- SLC2A4 (solute carrier family 2 member 4): NCI
